neuropeptide
Homo sapiens, Harmonizome dataset GeneRIF Biological Term Annotations

Set type: biological term
Association: gene-biological term associations from literature-supported statements describing functions of genes
Measurement: association by literature curation

Genes (65):
ADCYAP1 ADM ALPL ARRB1 ASIP BDNF CALCA CARTPT CD38 CHGA CPA4 CTSV DPP4 EDN1 ERG F2RL1 FAP GAL GALR1 GH1 GNRH1 GRP HCRT IGF1 IL1B
LEP MAPK1 MAPK3 MC1R MCHR1 MCHR2 MME NGF NICOL1 NPB NPBWR1 NPBWR2 NPFF NPFFR2 NPS NPSR1 NPY NPY1R NPY2R NPY5R NTS NTSR1 OPRM1 OXT PCSK1
PDYN PENK PMCH POMC PPY QRFPR RPSA SCG2 SCG3 SNAP25 SST TAC1 TACR2 VIP VWF
